GO term: stereocilium membrane
Species: Bos taurus
Database: Gene Ontology annotations
Description: The portion of the plasma membrane surrounding a stereocilium.
Identifier: GO:0060171
Parent terms: is a neuron projection membrane; part of stereocilium
Aspect: cellular component
Evidence codes: IEA electronic annotation

Genes annotated directly: located in, IEA (5):
- RIPOR2 (RHO family interacting cell polarization regulator 2)
- ADGRV1 (adhesion G protein-coupled receptor V1)
- USH2A (usherin)
- PKHD1L1 (PKHD1 like 1)
- MYO1C (myosin IC)
